RRP9
Saccharomyces cerevisiae, YeastEnrichr library PPI Hubs BioGRID 2018

Set type: interaction partners of the named gene

Genes (58):
ECM16, BMS1, RRP9, UTP4, UTP9, MPP10, CCR4, RPS4A, UTP20, FAF1, UTP6, NOP15, RPC82, PAT1, BUD21, NOP9, VAM6, KRE33, UTP25, NOP1, IMP4, UTP22, SNR128, DIM1, ORC1,
NOC4, UTP13, UBP3, RPS4B, TOM1, RRP7, KRR1, RPS5, PRP4, UTP10, MPT5, UBP10, AVO1, PIH1, SNR17A, NOP14, PUF3, GIS2, SGD1, PRO1, SSB2, SOF1, NAN1, UTP15, PWP2,
NOP56, SBP1, RPS13, MAK21, RRT6, NOP58, RCL1, RRP5
